MORONIC ACID
Homo sapiens, Probes & Drugs

Targets (5):
- ACP1 (acid phosphatase 1): biochemical pActivity 4.62
- LMNA (lamin A/C): biochemical pActivity 7.95
- NPSR1 (neuropeptide S receptor 1): biochemical pActivity 5.0
- PTPN1 (protein tyrosine phosphatase non-receptor type 1): biochemical pActivity 4.99
- PTPRF (protein tyrosine phosphatase receptor type F): biochemical pActivity 4.34
